Organism: Mus musculus
Source: DoRothEA, low-confidence levels D and E
Confidence scale: A (highest, curated) to E (lowest, predicted from motifs or co-expression)

Confidence E, positive mode of regulation (1277):
1110004F10Rik, 1110059G10Rik, 4833439L19Rik, 4930453N24Rik, 6030458C11Rik, 9430015G10Rik, Aar2, Aasdh, Aasdhppt, Aatf, Abcb7, Abce1, Abhd17a, Abi1, Abraxas2, Acbd3, Aco1, Acsl3, Actr10, Actr2, Actr3, Actr6, Actr8, Acvr1, Adh5,
Ado, Afg3l2, Aggf1, Agps, Ahctf1, Ahcyl1, Aimp1, Airim, AK157302, Aktip, Alg11, Alkbh1, Amn1, Anapc10, Ankrd13c, Ankrd13d, Ankrd17, Ankrd27, Ankrd40, Anp32b, Antxr2, Anxa7, Ap2b1, Ap3b1, Ap3m1,
Ap4e1, Ap5m1, Apc, Api5, Apool, Appbp2, Appl1, Aqr, Arb2a, Arcn1, Arfgap1, Arfgef1, Arfgef2, Arih1, Arl1, Arl14ep, Arl2bp, Arl5a, Arl8b, Armc1, Arnt, Arrdc1, Arsk, Asb8, Ascc1,
Ascc3, Ash2l, Asnsd1, Asxl2, Atad1, Ate1, Atf1, Atf6, Atg3, Atg4a, Atg4a-ps, Atg5, Atl1, Atmin, Atp2c1, Atp5f1a, Atp5f1c, Atp5pb, Atp6ap2, Atp6v1b2, Atp6v1c1, Atp6v1d, Atp6v1e1, Atp6v1h, Atrn,
Atxn10, Atxn1l, Atxn7l3b, AW549877, Azi2, Azin1, Bag5, Baz1b, Bbs12, Bbs7, BC005624, Bcar3, Bcas2, Bcl2l13, Bfar, Birc6, Bltp3b, Blzf1, Bnip2, Bnip3l, Bod1l, Bpnt1, Bpnt2, Bptf, Brap,
Brd7, Brms1l, Btbd1, Btbd10, Btf3l4, Bud13, Bzw1, C1qtnf12, Cab39, Caml, Cand1, Canx, Capn7, Caprin1, Capza2, Cast, Cav2, Cbll1, Ccdc117, Ccdc126, Ccdc25, Ccdc43, Ccdc47, Ccdc59, Ccdc91,
Ccng1, Ccni, Ccny, Ccser2, Cct4, Cct5, Cct6a, Cct7, Cct8, Cd164, Cdc123, Cdc23, Cdc27, Cdc37l1, Cdc40, Cdc42, Cdc50a, Cdc73, Cdkal1, Cdyl, Cebpz, Cenpq, Cep120, Cep20, Cep350,
Cep63, Cers6, Cert1, Cfap97, Cfl2, Champ1, Chchd3, Chm, Chmp2b, Chmp3, Chmp5, Chrac1, Chuk, Churc1, Ckap5, Clpx, Cltc, Cmas, Cmpk1, Cnbp, Cnih1, Cnot1, Cnot4, Cnot7, Cnot8,
Cog6, Coil, Commd2, Cop1, Copa, Copb1, Copb2, Copg2, Cops2, Cops3, Cops4, Coq10b, Cox10, Cox7a2l, Cpne3, Cpsf2, Cpsf3, Crbn, Crcp, Creg1, Cript, Crk, Crkl, Crnkl1, Csde1,
Cse1l, Csnk1a1, Csnk2a1, Cstf2t, Ctcf, Ctnnb1, Ctr9, Cul1, Cul2, Cul3, Cul4a, Cul4b, Cul5, Cwc22, Cwc27, Cwf19l2, Dars1, Dars2, Dazap2, Dbt, Dcaf1, Dcaf10, Dcaf6, Dcaf7, Dck,
Dclre1a, Dclre1b, Dcph1, Dctn1, Dctn4, Dcun1d1, Ddb1, Ddx1, Ddx10, Ddx18, Ddx20, Ddx46, Ddx50, Ddx59, Ddx6, Dek, Dennd4c, Denr, Dera, Derl1, Dffa, Dhfr, Dhx29, Dhx36, Dhx40,
Dhx57, Dhx8, Dhx9, Diablo, Dimt1, Dipk2a, Dlat, Dld, Dmxl1, Dnaja2, Dnajc13, Dnajc21, Dnajc3, Dnajc8, Dnm1l, Dnttip2, Dock7, Dph3, Dpm1, Dpyd, Dr1, Drg1, Drosha, Dstn, Dstyk,
Dusp11, Dym, Dync1h1, Dync1i2, Dync1li1, Dyrk1a, Eapp, Ebag9, Ecd, Echdc1, Ecpas, Efcab14, Efl1, Efr3a, Eid1, Eif2a, Eif2s1, Eif2s3x, Eif2s3y, Eif3a, Eif3d, Eif3e, Eif3h, Eif3i, Eif3l,
Eif3m, Eif4e3, Eif4ebp2, Eif4g2, Elavl1, Elf1, Elp3, Elp4, Emc2, Emc3, Emc4, Emc7, Enox2, Enpp4, Ensa, Eny2, Ep300, Epc2, Eprs1, Erc1, Ergic2, Ergic3, Erlec1, Erp44, Esco1,
Esd, Esf1, Esyt2, Etf1, Etfa, Exoc4, Exoc5, Exoc6b, Faap100, Faf1, Faf2, Fam114a2, Fam120b, Fam168b, Fam204a, Fam20b, Fam8a1, Fam98a, Fam98b, Fars2, Fastkd2, Fbxl3, Fbxl5, Fbxo21, Fbxo28,
Fbxo38, Fbxo45, Fbxo8, Fbxw11, Fem1b, Fez2, Fhip2b, Fhl5, Foxo3, Frg1, Fto, Fxr1, Fyttd1, G3bp2, Galk2, Galnt1, Gbe1, Gclm, Gdi2, Gemin5, Gfm1, Gfm2, Ggnbp2, Ggps1, Ghitm,
Gid4, Gigyf2, Gin1, Ginm1, Gle1, Glo1, Glud1, Gmps, Gnai1, Gnai3, Gnb1, Gne, Gnpat, Gns, Golga5, Golga7, Golph3, Golph3l, Gosr1, Gpatch11, Gpkow, Gpn1, Gpn3, Grsf1, Gsk3b,
Gspt1, Gspt2, Gsr, Gtf2a1, Gtf2b, Gtf2e1, Gtf2h1, Gtf3c3, Gtf3c4, Gtpbp8, Gyg1, Hadhb, Hapstr1, Hat1, Haus1, Haus2, Hbp1, Hbs1l, Hccs, Hdac2, Hdhd2, Hectd1, Helq, Herc3, Herpud2,
Hmg20a, Hnrnpa0, Hnrnph2, Hnrnpk, Hnrnpll, Hnrnpu, Hnrnpul1, Hps3, Hps5, Hsd17b11, Hsp90ab1, Hspa4, Htatsf1, Huwe1, Iars2, Ice1, Icmt, Idh3a, Idua, Ift52, Ift57, Igbp1, Ik, Immt, Impa1,
Inip, Ints12, Ipo11, Ipo5, Ipo7, Ipo8, Ipp, Iqgap1, Ireb2, Irf3, Isca1, Itch, Itfg1, Iws1, Jak1, Jkamp, Jkampl, Kars1, Kat5, Kat7, Katna1, Kbtbd4, Kcmf1, Kctd18, Kctd9,
Kdg4, Kdm3b, Kdsr, Khdrbs1, Kidins220, Kif16b, Kif1b, Kif2a, Kif5b, Kifap3, Kifbp, Klhl12, Klhl20, Klhl7, Klhl9, Kpna1, Kpna3, Kpna4, Kpna6, Kpnb1, Krr1, Ktn1, Lactb2, Lamc1, Lamtor3,
Lancl1, Laptm4a, Larp7, Ldhb, Lemd3, Leo1, Leprot, Lin52, Lin54, Lipa, Llph, Lmbr1, Lmbrd1, Lrpprc, Lrrc40, Lrrc42, Lsm1, Lsm14a, Ltap1, Ltn1, Lyrm2, Lzic, Lztfl1, M6pr, Mad2l1,
Mad2l1bp, Mamdc2, Man1a, Man1a2, Manea, Maoa, Map1lc3b, Map2k1, Map2k4, Map3k5, Map7d3, Map9, Mapk1, Mapkap1, Mapre1, Mat2b, Mbtps2, Mcfd2, Mcm4, Mcmbp, Mcph1, Med1, Med17, Med21, Med30,
Med4, Megf9, Metap2, Mettl14, Mettl16, Mfap1a, Mfap1b, Micu2, Miga1, Mims2, Mkrn1, Mkrn2, Mlh1, Mmadhc, Mmgt1, Mmut, Mnat1, Moap1, Mob1a, Mob3b, Morf4l1, Mphosph10, Mrfap1, Mrpl1, Mrpl19,
Mrpl30, Mrpl39, Mrpl44, Mrpl45, Mrps10, Mrps14, Mrps16, Mrps18c, Mrps22, Mrps23, Mrps30, Mrps31, Mrps35, Mrps9, Msh3, Msh6, mt-Atp6, mt-Cytb, mt-Nd2, mt-Nd3, mt-Nd4, mt-Nd4l, Mtch2, Mtdh, Mthfd1,
Mtm1, Mtmr2, Mtmr6, Mtmr9, Mtnap1, Mtpn, Mtrex, Mtrf1l, Mynn, Naa15, Naa20, Naa30, Naa35, Naa50, Nae1, Naf1, Nars1, Nbn, Nbr1, Ncbp2, Nck1, Nckap1, Ncoa4, Ndc1, Ndfip1,
Ndfip2, Ndufa5, Ndufaf1, Ndufaf4, Ndufs1, Ndufs4, Nedd1, Nek4, Nemf, Nf1, Nfatc3, Nfkb1, Nfx1, Ngrn, Nif3l1, Nipbl, Nkap, Nkapd1, Nkiras1, Nmd3, Noa1, Nol11, Nol7, Nomo1, Npat,
Nptn, Nrip1, Nsmce2, Nsrp1, Nucleolin, Nudcd1, Nudt21, Nudt9, Nufip1, Nup133, Nup153, Nup155, Nup160, Nup37, Nup54, Nup88, Ogfod1, Ola1, Opa1, Orc3, Orc4, Orc5, Osbp, Osbpl11, Ostm1,
Otud6b, Oxr1, Pabir1, Pafah1b1, Pafah1b2, Paics, Paip1, Paip2, Pak2, Palb2, Palld, Pals1, Pank2, Pard3, Parg, Parn, Parp1, Parva, Pbrm1, Pcbp1, Pcca, Pcmt1, Pdcd10, Pdcl, Pdcl3,
Pde12, Pdhb, Pds5a, Pds5b, Pdss2, Pdzd8, Pex12, Pex13, Pex3, Pgrmc1, Pgrmc2, Phax, Phf14, Phf20, Pias1, Pigc, Pigk, Pigx, Pik3c3, Pik3ca, Pik3cb, Pik3r1, Pik3r4, Pitpna, Pja2,
Plaa, Plpbp, Plrg1, Pmpcb, Pnpla8, Pola1, Pole3, Polr2b, Polr2c, Polr2d, Polr2k, Polr3c, Ppig, Ppm1a, Ppm1b, Ppm1d, Ppm1l, Ppp1cb, Ppp1cc, Ppp1r12a, Ppp1r8, Ppp2ca, Ppp2cb, Ppp2r3a, Ppp2r3c,
Ppp2r5c, Ppp2r5e, Ppp4r3b, Ppp6c, Ppt1, Prdm4, Prdx3, Prelid3b, Prep, Prepl, Prim1, Prim2, Prkaa1, Prkacb, Prkag1, Prkar1a, Prkar2a, Prkdc, Prkra, Prmt3, Prmt5, Prpf18, Prpf40a, Prpf6, Prrg1,
Prune1, Psen1, Psmc1, Psmc2, Psmd1, Psmd10, Psmd12, Psmd14, Psmd5, Psmf1, Psmg2, Ptdss1, Ptk2, Ptpn11, Ptpra, Ptprf, Ptprk, Pum1, Pwp1, Pyroxd1, Qng1, Rab10, Rab11a, Rab14, Rab18,
Rab21, Rab22a, Rab23, Rab2a, Rab3gap1, Rab3gap2, Rab4a, Rab5b, Rab6a, Rab7, Rabep1, Rabgap1, Rabl3, Rac1, Rad21, Rad23b, Rad50, Ralbp1, Ramac, Ranbp9, Rap1a, Rars1, Rb1, Rb1cc1, Rbbp4,
Rbbp5, Rbbp7, Rbm18, Rbm7, Rbmx, Rbmxl1, Rc3h2, Rdh14, Rdx, Recql, Reep5, Rest, Rfc1, Rhbdd1, Rhoa, Rhot1, Riok2, Rmc1, Rmnd1, Rmnd5a, Rnaseh1, Rnf13, Rnf139, Rnf14, Rnf185,
Rnf2, Rnf20, Rnf38, Rnf6, Rngtt, Rock1, Rp2, Rpa1, Rpa2, Rpap3, Rpf1, Rpf2, Rpl7, Rpl7l1, Rprd2, Rps6kc1, Rraga, Rrm1, Rrn3, Rrp15, Rsbn1, Rsf1, Rsl1d1, Rsl24d1, Rsrc1,
Rtcb, Rtf1, Rtf2, Rtl6, Rtn3, Rwdd4a, Samd10, Samtor, Sap130, Sap18, Sap18b, Sar1a, Sbds, Sbno1, Scaf8, Scamp1, Sccpdh, Scoc, Scrn3, Sdad1, Sde2, Sdhb, Sdhc, Sdhd, Sec24b,
Sec31a, Sec62, Sec63, Senp1, Senp2, Septin10, Septin2, Septin7, Serac1, Serbp1, Serinc1, Serinc3, Set, Setd3, Sf3a1, Sf3a3, Sf3b2, Sf3b3, Sfr1, Sh3glb1, Shoc2, Shq1, Sin3a, Sirt1, Slain2,
Slbp, Slc25a24, Slc25a46, Slc30a9, Slc35a5, Slc39a6, Slc39a9, Slc4a1ap, Slc71a2, Slc72a1, Slc9a6, Slitrk4, Slk, Slmap, Slu7, Smad2, Smap1, Smarca2, Smarca5, Smarcc1, Smarce1, Smc1a, Smc2, Smc3, Smim13,
Smim14, Smim15, Smu1, Snap23, Snap29, Snrpb2, Snw1, Snx14, Snx18, Snx19, Snx2, Snx3, Snx4, Snx6, Snx7, Sos2, Sp3, Sp4, Spart, Spast, Spire1, Spopfm1, Spopfm2, Spopfm3, Sprtn,
Spryd7, Sptlc1, Spty2d1, Srbd1, Srfbp1, Sri, Srp14, Srp54a, Srp54b, Srp54c, Srp68, Srp72, Srp9, Srrd, Ssb, Ssbp1, Ssrp1, St13, Stag1, Stag2, Stam, Stambp, Stau1, Steep1, Stk24,
Strap, Styx, Sub1, Sucla2, Suclg1, Suclg2, Sumo1, Sumo2, Supt16, Supt4a, Suz12, Syf2, Syncrip, Sypl1, Tab2, Taf2, Taf3, Taf7, Taf9b, Taok3, Tasor, Tasp1, Tatdn1, Tatdn3, Tax1bp1,
Tbc1d23, Tbca, Tbccd1, Tcaf1, Tcea1, Tcp1, Tdp2, Tdpoz1, Tdpoz2, Tdpoz3, Tdpoz4, Tdpoz5, Tdpoz6, Tdpoz7, Tdpoz8, Tdpoz9, Tdrd7, Terf1, Terf2, Tes3-ps, Tex2, Tfam, Tfcp2, Tgfbr3, Tgs1,
Thg1l, Thoc7, Tigar, Tiprl, Tjp1, Tlk2, Tm2d1, Tm9sf2, Tm9sf3, Tma16, Tmco1, Tmed10, Tmed8, Tmem167, Tmem167b, Tmem183a, Tmem184c, Tmem185b, Tmem192, Tmem209, Tmem242, Tmem248, Tmem33, Tmem38b, Tmem50a,
Tmem59, Tmem69, Tmem87a, Tmtc3, Tmx4, Tnpo1, Tnpo3, Tob2, Tomm20, Tomm70a, Top2b, Topbp1, Topors, Tor1a, Tor1aip1, Tox4, Tpr, Trabd, Tram1, Trappc11, Trappc6b, Trappc8, Trim23, Trim24, Trim37,
Trip11, Trip12, Trip4, Trmt10c, Trmt1l, Trmt5, Trp53bp2, Trp53rka, Trp53rkb, Trub1, Tsg101, Tsn, Tspyl1, Tsr1, Tsr2, Ttc1, Ttc27, Ttc33, Ttf1, Tubgcp3, Twf1, Twsg1, Txndc15, Txndc9, Txnl1,
Tyw3, Uba2, Uba3, Ubap1, Ube2a, Ube2d1, Ube2d2a, Ube2d3, Ube2g1, Ube2v2, Ube3a, Ube3c, Ube4b, Ublcp1, Ubqln1, Ubqln2, Ubr1, Ubr3, Ubr7, Ubxn7, Uevld, Ufl1, Ufsp2, Ugp2, Upf2,
Uprt, Uqcrc2, Uri1, Uso1, Usp1, Usp10, Usp13, Usp14, Usp16, Usp25, Usp32, Usp33, Usp34, Usp38, Usp39, Usp47, Usp7, Usp8, Usp9x, Utp11, Utp14a, Utp14b, Utp23, Utp25, Vamp3,
Vamp7, Vapa, Vapb, Vbp1, Vcpip1, Vdac2, Vezf1, Vipas39, Virma, Vkorc1l1, Vps26a, Vps26c, Vps35, Vps35l, Vps37a, Vps4b, Vps50, Vps9d1, Vrk2, Vta1, Wapl, Wars2, Washc4, Washc5, Wasl,
Wbp4, Wdr12, Wdr3, Wdr41, Wdr44, Wdr47, Wdr7, Wdr82, Wnk1, Wrn, Wwp1, Xpo7, Xrcc5, Xrcc6, Xrn2, Yaf2, Yap1, Yeats4, Yipf5, Ylpm1, Yme1l1, Ypel5, Ythdf3, Ywhab, Ywhag,
Ywhaq, Ywhaz, Zbtb2, Zc3h13, Zc3h15, Zcchc10, Zdhhc4, Zfand6, Zfp277, Zfp398, Zfp407, Zfp644, Zfp770, Zfp91, Zfp94, Zfr, Zfy1, Zfy2, Zfyve9, Zkscan5, Zmat2, Zmpste24, Zmynd11, Zranb1, Zranb3,
Zw10, Zyg11b

Transcription factor: Cdc5l (cell division cycle 5-like)
